Organism: Homo sapiens
Source: miEAA, GO Annotations indirect mature

microRNAs (168):
hsa-miR-210-3p, hsa-miR-484, hsa-miR-19b-3p, hsa-miR-615-3p, hsa-miR-1322, hsa-miR-20a-5p, hsa-miR-18a-5p, hsa-miR-505-5p, hsa-miR-27a-3p, hsa-miR-181a-5p, hsa-miR-664a-5p, hsa-miR-4685-5p, hsa-miR-6808-5p, hsa-miR-4435, hsa-miR-5681b, hsa-miR-6815-3p, hsa-miR-33a-5p, hsa-miR-3187-3p, hsa-miR-7113-5p, hsa-miR-19a-3p, hsa-miR-107, hsa-miR-124-3p, hsa-miR-433-3p, hsa-miR-8076, hsa-miR-186-5p,
hsa-miR-93-5p, hsa-miR-151a-3p, hsa-miR-558, hsa-miR-4537, hsa-miR-6511a-5p, hsa-miR-299-5p, hsa-miR-4463, hsa-miR-148a-3p, hsa-miR-3160-3p, hsa-miR-7151-3p, hsa-miR-7161-3p, hsa-miR-429, hsa-miR-1910-3p, hsa-miR-4438, hsa-miR-4735-3p, hsa-miR-4763-3p, hsa-miR-6069, hsa-miR-106b-3p, hsa-miR-4464, hsa-miR-296-3p, hsa-miR-4499, hsa-miR-22-3p, hsa-miR-455-3p, hsa-miR-106a-5p, hsa-miR-589-3p,
hsa-miR-650, hsa-miR-483-5p, hsa-miR-8055, hsa-miR-588, hsa-miR-4755-3p, hsa-miR-6806-5p, hsa-miR-6807-3p, hsa-miR-509-5p, hsa-miR-199a-5p, hsa-miR-4799-5p, hsa-miR-5680, hsa-miR-4487, hsa-miR-3117-3p, hsa-miR-1247-3p, hsa-miR-1303, hsa-miR-3936, hsa-miR-4470, hsa-miR-1197, hsa-miR-4748, hsa-miR-135b-3p, hsa-miR-1237-3p, hsa-miR-203a-3p, hsa-miR-3668, hsa-let-7b-5p, hsa-miR-148b-3p,
hsa-miR-3675-5p, hsa-miR-4418, hsa-miR-222-3p, hsa-miR-6499-3p, hsa-miR-3929, hsa-miR-625-3p, hsa-miR-6864-5p, hsa-miR-3180-5p, hsa-miR-4701-5p, hsa-miR-4478, hsa-miR-6755-5p, hsa-miR-3128, hsa-miR-338-3p, hsa-miR-8086, hsa-miR-6893-5p, hsa-miR-509-3-5p, hsa-miR-6881-5p, hsa-miR-4252, hsa-miR-18b-5p, hsa-miR-21-5p, hsa-miR-6868-3p, hsa-miR-935, hsa-miR-940, hsa-miR-6516-5p, hsa-miR-5089-3p,
hsa-miR-3662, hsa-miR-34b-5p, hsa-miR-889-3p, hsa-miR-519d-3p, hsa-miR-149-5p, hsa-miR-8060, hsa-miR-6504-5p, hsa-miR-1248, hsa-miR-4756-3p, hsa-miR-1207-5p, hsa-miR-424-5p, hsa-miR-576-3p, hsa-miR-197-5p, hsa-miR-17-5p, hsa-miR-30c-2-3p, hsa-miR-7515, hsa-miR-4662a-5p, hsa-miR-548s, hsa-miR-3064-5p, hsa-miR-4282, hsa-miR-6890-5p, hsa-miR-548ah-5p, hsa-miR-4692, hsa-miR-5186, hsa-miR-4514,
hsa-miR-153-5p, hsa-miR-92b-3p, hsa-miR-2682-5p, hsa-miR-3609, hsa-miR-5094, hsa-miR-744-5p, hsa-miR-6837-5p, hsa-miR-5003-3p, hsa-miR-3612, hsa-miR-217-5p, hsa-miR-449c-5p, hsa-miR-554, hsa-miR-20b-5p, hsa-miR-145-5p, hsa-miR-4650-3p, hsa-miR-329-5p, hsa-miR-3121-3p, hsa-miR-335-5p, hsa-miR-142-5p, hsa-miR-1301-3p, hsa-miR-519c-3p, hsa-miR-138-5p, hsa-miR-106b-5p, hsa-miR-4794, hsa-miR-3074-3p,
hsa-miR-494-3p, hsa-miR-5692a, hsa-miR-155-5p, hsa-miR-200c-5p, hsa-miR-5694, hsa-miR-193b-5p, hsa-miR-106a-3p, hsa-miR-1827, hsa-miR-1277-5p, hsa-miR-92a-3p, hsa-miR-3674, hsa-miR-193b-3p, hsa-miR-497-3p, hsa-miR-3179, hsa-miR-138-1-3p, hsa-miR-199b-5p, hsa-miR-3132, hsa-miR-26b-5p

microRNA set: negative regulation of oxidative stress-induced neuron intrinsic apoptotic signaling pathway (GO:1903377)
